Organism: Homo sapiens
Source: MSigDB 2026.2.Hs, Human Phenotype Ontology

Members (147):
FAM161A TRNT1 CNNM4 RNU6-9 BBS1 HKDC1 PRPF4 HGSNAT IDH3A PISD PDE6G MFRP VPS13B SPATA7 CNGA3 CFAP20 KIZ MFSD8 IMPG1 BBS2 ARL3 OFD1 OPN1LW CRB1 CNGA1
FLVCR1 IFT43 GUCA1B KLHL7 EYS UBAP1L IFT140 CACNA1F TMEM216 ALMS1 CRX CFAP410 USH2A RHO TTLL5 MAK PRPF3 PDE6A FSCN2 PDE6B CLN3 RNU6-8 GUCY2D OTX2 HK1
GUCA1A PROM1 RBP3 DHDDS NMNAT1 AIPL1 ARL6 CNGB1 CA4 BBS5 SEMA4A SAXO6 ZNF513 IMPDH1 ZNF408 RPGRIP1 RGR REEP6 NRL IDH3B CLRN1 ADAM9 DHX38 CABP4 KIAA1549
ARL2BP LRAT CACNA2D4 RP2 CLCC1 RP9 PRCD LZTFL1 IFT172 BEST1 TLCD3B RPE65 RAB28 AGBL5 ATF6 ABCA4 BBS9 SAG SLC7A14 CDHR1 PRPH2 CERKL RIMS1 IMPG2 GRM6
PRPF6 SNRNP200 NEK2 AHI1 ROM1 MERTK RP1 COQ8B CC2D2A RNU4-2 CHM TOPORS TBC1D32 RDH12 RNU6-1 PITPNM3 ARHGEF18 UNC119 CCDC28B RRM2B NR2E3 POC1B TUB SCAPER KCNJ13
RPGR RDH11 DRAM2 PRPF31 POMGNT1 RNU6-2 ARSG RAX2 LCA5 PRPF8 MKS1 AHR OPN1MW CFAP418 IDH3G RP1L1 FSD1L IFT88 PCARE RLBP1 TTC8 TULP1

Set: HP_SPICULAR_PIGMENTATION_OF_THE_RETINA
Spicular pigmentation of the retina. Pigment migration into the retina in a bone-spicule configuration (resembling the nucleated cells within the lacuna of bone). [https://orcid.org/0000-0002-0736-9199]
Exact source: HP:0007737
